# gga-miR-6625-5p

Organism: Gallus gallus
Source: miRDB v6.0
Method: targets predicted by MirTarget, scored from 50 to 100; a score above 80 is most likely real

Predicted targets, score 80 to 90 (99):
ADAMTS7 AGPAT4 AKIRIN2 ALDH3B2 ANTXRL BMPR2 BOD1L1 C2orf50 CACNA1C CASKIN1 CBX8 CD2AP CDH20 CSRNP2 CTIF CTNNA3 CYP2AB4 DGKE DLGAP4 DNALI1 DUSP10 ELFN2 ENC1 ENSA FAM169A
FAM217B FBXO32 FKBP10 FN3K GBE1 GCM2 GSL HEPH HEYL HNRNPH3 HSD17B2 IRF2BP2 KCNJ6 LOC418423 LOC419888 LOC770026 LOC771552 LRRC55 MACO1 MAN2C1 MMP17 MTA3 MXD1 MYL12B NKX2-1
NSUN7 OSBP PAICS PAPD5 PIP4K2A PLAGL2 PLS3 PLXNA1 PPM1D PRDM11 RAB7B RAD51B RBPMS2 RHBDL3 RNF11 RPGRIP1L RTCA SERINC5 SERPINB12 SGIP1 SLC6A17 SLITRK5 SMURF1 SNX16 SPAG6
SRCIN1 STX12 SYT4 TAF12 TEDC1 TET2 TFAP2E TGOLN2 THAP1 TIMP4 TMOD1 TOR2A UBALD1 UBE2M USP41 VSTM2A WBP1L XKR6 XRN1 ZBTB18 ZBTB26 ZBTB42 ZBTB5 ZNF395

Predicted targets, score 90 to 100 (50):
SUMO3 GABRB3 ANGPT2 BMPER COX17 IRF8 ZNF703 ID3 LRRC28 LPCAT1 SMUG1 PSD3 PADI3 SP8 PJA2 TPBGL LOC770392 GNB4 NIPAL2 PLCB2 BCAS3 RAB3A DPF2 POLD3 TFAP2A
LYG4 TRABD2B PCDH8 ACVR2A MRC2 SFXN2 ANGPT4 GSK3A ATXN1 RHOF SOCS6 AKAP11 PRKAG1 PIGR ACKR3 GMDS PLAC8L1 ZNF384 HOXB4 C23H1ORF109 MN1 AP2A2 TGFA OSBP2 PRX

Transcript models since retired from RefSeq, score 80 or more (120):
XM_015288333, XM_015296350, XM_015278182, XM_015287193, XM_015291105, XM_015278173, XM_015284814, XM_421732, XM_015277145, XM_015293918, XM_015279761, XM_015286498, XM_015299496, XM_015299192, XM_015295973, XM_015286616, XM_004942243, XM_015275967, XM_015292375, XM_015294808, XM_004946854, XM_015290241, XM_015286614, XM_015295979, XM_015288696,
XM_015296458, XM_015278175, XM_015278179, XM_015285164, XM_015277407, XM_015279041, XM_015278177, XM_015302683, XM_423779, XM_015286510, XM_015288338, XM_015287191, XM_015299183, XM_004936919, XM_015291104, XM_015298928, XM_015281593, XM_004946457, XM_015286613, XM_015276132, XM_015286652, XM_015278178, XM_015276324, XM_015293507, XM_015287939,
XM_003640755, XM_004937316, XM_015282196, XM_015288740, XM_015294376, XM_415449, XM_015277146, XM_015291102, XM_015275416, XM_015289820, XM_015273776, XM_015275963, XM_015295976, XM_015291111, XM_015278183, XM_015276323, XM_015299182, XM_015295982, XM_015275846, XM_015286598, XM_015291110, XM_015291107, XM_015299497, XM_015294536, XM_015287273,
XM_015288694, XM_015292373, XM_015278174, XM_015284813, XM_015288745, XM_015275962, XM_015296290, XM_015286441, XM_015280591, XM_004942242, XM_015286464, XM_015286473, XM_015276134, XM_015292374, XM_015291103, XM_420736, XM_015277403, XM_004945923, XM_015286507, XM_015286607, XM_015286485, XM_015287192, XM_015296351, XM_015286643, XM_015297114,
XM_015276129, XM_015288343, XM_015295338, XM_417306, XM_015282793, XM_425221, XM_015294532, XM_015291508, XM_015297580, XM_004945922, XM_015289435, XM_004941364, XM_015291112, XM_015276131, XM_015276130, XM_015298411, XM_015280589, XM_015276224, XM_015282794, XM_015278176
